Disease: primary ciliary dyskinesia 6
Species: Rattus norvegicus
Database: Rat Genome Database disease ontology annotations
Description: A primary ciliary dyskinesia that is characterized by partial outer dynein arm defect and has material basis in mutation in the TXNDC3 gene on the chromosome 7p14.1.
Identifier: DOID:0110606
Synonyms: CILD6
Parent terms: is a primary ciliary dyskinesia
Evidence codes: ISO sequence orthology

Genes annotated directly (1):
- Nme8 (NME/NM23 family member 8): ISO from CTD; ISO from OMIM; ISO from ClinVar PMID:16199547
